membrane bending
Candida dubliniensis CD36, Gene Ontology annotations

A membrane organization process resulting in the bending of a membrane.

Identifier: GO:0097753
Parent terms: is a membrane organization
Aspect: biological process
Evidence codes: IEA electronic annotation

Genes annotated directly (1):
- HOF1 (formin-binding protein): acts upstream of or within, IEA
